# positive regulation of nuclear migration during mitotic telophase

Organism: Candidozyma auris
Source: Gene Ontology annotations
Aspect: biological process
Evidence codes: IEA electronic annotation

Any process that activates or increases the frequency, rate or extent of nuclear migration during mitotic telophase.

Genes annotated directly (1):
- B9J08_002829: acts upstream of or within, IEA

Identifier: GO:1902854
Synonyms: up regulation of nuclear migration during mitotic telophase; up-regulation of nuclear migration during mitotic telophase; upregulation of nuclear migration during mitotic telophase
Parent terms: is a positive regulation of nuclear migration along microtubule; is a regulation of nuclear migration during mitotic telophase
Regulates: positively regulates nuclear migration during mitotic telophase
